# PMC5836443-12864 2018 4568 MOESM5 ESM.xlsx-Flavoproteins 19 AR-DE genes-Symbol AR

Organism: Homo sapiens
Source: Enrichr library Rummagene transcription factors
Set type: gene sets mined from supplementary tables of open-access papers
Resource: https://rummagene.com/

Genes (19):
- ACAD11 (acyl-CoA dehydrogenase family member 11)
- ACAD8 (acyl-CoA dehydrogenase family member 8)
- ACADL (acyl-CoA dehydrogenase long chain)
- ACOX2 (acyl-CoA oxidase 2)
- AIFM2 (AIF family member 2, ferroptosis suppressor)
- COQ6 (coenzyme Q6, monooxygenase)
- CRY2 (cryptochrome circadian regulator 2)
- DMGDH (dimethylglycine dehydrogenase)
- DUS2 (dihydrouridine synthase 2)
- ETFDH (electron transfer flavoprotein dehydrogenase)
- FMO4 (flavin containing dimethylaniline monoxygenase 4)
- GSR (glutathione-disulfide reductase)
- HAO1 (hydroxyacid oxidase 1)
- HAO2 (hydroxyacid oxidase 2)
- IVD (isovaleryl-CoA dehydrogenase)
- KMO (kynurenine 3-monooxygenase)
- L2HGDH (L-2-hydroxyglutarate dehydrogenase)
- PCYOX1 (prenylcysteine oxidase 1)
- PRODH (proline dehydrogenase 1)

Study: PMC5836443
